Reserpine
Homo sapiens, Harmonizome dataset DrugBank Drug Targets

An alkaloid found in the roots of Rauwolfia serpentina and R. vomitoria. (Chemical Entities of Biological Interest Ontology, CHEBI_28487)

Link: http://www.drugbank.ca/drugs/DB00206
Set type: drug
Association: protein-drug associations by manual literature curation
Measurement: association by literature curation

Genes (8):
- ABCB1 (ATP binding cassette subfamily B member 1)
- ABCB11 (ATP binding cassette subfamily B member 11)
- ABCC2 (ATP binding cassette subfamily C member 2)
- CYP3A5 (cytochrome P450 family 3 subfamily A member 5)
- SLC18A1 (solute carrier family 18 member A1)
- SLC18A2 (solute carrier family 18 member A2)
- SLC22A1 (solute carrier family 22 member 1)
- SLC22A2 (solute carrier family 22 member 2)
